Organism: Homo sapiens
Source: Probes & Drugs

Targets (9):
- CDK2 (cyclin dependent kinase 2): biochemical pActivity 4.43
- FABP1 (fatty acid binding protein 1): inhibitor
- CCNA2 (cyclin A2): biochemical pActivity 4.04
- FABP4 (fatty acid binding protein 4): biochemical pActivity 6.41
- FABP2 (fatty acid binding protein 2): biochemical pActivity 4.7
- MAPK14 (mitogen-activated protein kinase 14): biochemical pActivity 5.92
- TTR (transthyretin): biochemical pActivity 5.37
- NR4A1 (nuclear receptor subfamily 4 group A member 1): biochemical pActivity 5.53
- FABP5 (fatty acid binding protein 5): biochemical pActivity 5.18

Compound: PD006657
